Organism: Homo sapiens
Source: Enrichr library Rare Diseases AutoRIF ARCHS4 Predictions
Set type: genes associated with a disease
Resource: https://amp.pharm.mssm.edu/geneshot/

Genes (200):
CLDN18 DNM2 RXRA NUCB1 NAPSA MINK1 SLC34A2 ELF4 CD14 SH3BP1 PILRA MVP SECTM1 TNFRSF1B ARHGEF11 TNFSF13 C3AR1 CTSD GAK BCL3 LILRB2 PPP1R9B TMEM127 MYO9B CEBPB
SUN2 MPEG1 SLC11A1 CHMP4B SLC46A2 VASP C1QC SFTPD GRAMD4 VSIG4 RAB5C PLCB2 TCIRG1 NBEAL2 TFE3 CYBB C1QA AOAH ALDH2 OSCAR ITGAM PLEKHO2 SIGLEC9 TBXAS1 SMAP2
ARHGEF2 HLA-A GRINA LRP10 GAA STXBP2 CTDSP1 CTSZ STX11 C1QB RPS6KA1 PTAFR NFAM1 TBC1D2B LGALS9 HLA-B IL10RA MS4A7 CYTH4 ARRB2 STAT6 RIN3 MAP3K3 KLF13 TYMP
WAS ITPK1 TNFAIP2 ASAH1 GRN LAPTM5 ARHGAP4 PRKCD IL6R SIRPA SLC43A2 SFTPB TNIP1 PECAM1 PLXND1 ARHGAP30 ITM2B SQOR EFHD2 ADGRF5 PSAP VIPR1 TGOLN2 ANXA11 NINJ1
FOSL2 PNPLA6 RALGDS MYO1F VSIR LRRC25 FGR FMNL1 SUSD6 CYTH1 SPI1 ALOX5 CTSH ARHGAP27 PPM1M PIK3R5 GNAI2 NADK NCF2 ARHGAP31 ETS2 EML3 ABTB1 SIGLEC1 ACSL1
CSF1R CXCL16 AP5B1 ZNF710 EHBP1L1 PPP1R18 HLA-E MAN2B1 HCK MGAT1 MAPKAPK2 TYROBP ADA2 HK3 UNC93B1 TLR2 FMO2 CD163 TOM1 AGER FCGRT TMBIM1 ARAP1 FURIN CCR1
RNF19B RARA TEP1 LAMP1 GRK2 AQP1 PFKFB3 ITGAX RAPGEF1 KCNQ1 CD302 SBNO2 EPAS1 SLC15A3 APOBR OGFR LITAF SFTPA1 EMILIN2 IL17RA NPC2 HCLS1 TPP1 C5AR1 TNFRSF1A
NPL SLCO2B1 STK40 FCGR3A CSF2RB TGFB1 USF2 SFTPA2 MAP3K11 ADGRE5 ROS1 WDTC1 GMIP THEMIS2 CTSS ARL8A PLEKHM2 IFNGR2 NCF4 PARP10 ADAM8 TNFRSF14 ICAM1 CD68 LILRB3

Set: Pulmonary alveolar proteinosis acquired
